CLSPN (Homo sapiens): relations recorded in curated interaction databases

CLSPN interacts with AGBL4 (BioGRID) [PMID 36674791]; ARL16 (BioGRID) [PMID 35844135]; ARL4D (BioGRID) [PMID 35844135]; ASF1A (BioGRID) [PMID 34079125]; ATR (BioGRID/HPRD) [PMID 12766152, 17274954]; BRCA1 (BioGRID/HPRD) [PMID 15096610, 22863316]; BTRC (BioGRID) [PMID 16885021, 16885022, 18662541, 19270156, 19477924, 31362447]; CASP7 (BioGRID/HPRD) [PMID 16123041]; CBX3 (BioGRID) [PMID 34079125]; CDC20 (BioGRID) [PMID 19477924]; CDC45 (IntAct/BioGRID) [PMID 21478680, 23910567, 33961781]; CDC7 (BioGRID) [PMID 18084324, 23598722]; CDK9 (IntAct/BioGRID) [PMID 20930849]; CEP250 (BioGRID) [PMID 23443559]; CHEK1 (IntAct/BioGRID/HPRD) [PMID 12766152, 15707391, 16123041, 16880517, 16963448, 17276990 and 6 more]; CSNK1G1 (BioGRID) [PMID 21680713]; CSNK1G2 (BioGRID) [PMID 21680713]; CSNK1G3 (BioGRID) [PMID 21680713]; CSNK2B (BioGRID) [PMID 35271311]; CUL3 (BioGRID) [PMID 35563538]; DCAF12 (BioGRID) [PMID 37689310]; DDB2 (BioGRID) [PMID 17196446]; DHX40 (BioGRID) [PMID 34079125]; EGLN3 (IntAct/BioGRID) [PMID 26972000]; FBXO38 (BioGRID) [PMID 30804394].
CLSPN interacts with FBXW11 (BioGRID) [PMID 16885022, 18662541, 19270156, 22017875, 25332235, 25515538]; FZR1 (IntAct/BioGRID) [PMID 18662541, 19477924, 33306668]; GINS3 (IntAct/BioGRID) [PMID 26186194, 28514442, 33961781]; GJB2 (IntAct/BioGRID) [PMID 26496610]; GSK3B (BioGRID) [PMID 31362447]; H2AC4 (BioGRID) [PMID 33961781]; H2AC8 (BioGRID) [PMID 33961781]; HERC2 (BioGRID) [PMID 21775519, 25326330]; IGF1R (BioGRID) [PMID 36736316]; INSR (BioGRID) [PMID 36736316]; JAK2 (BioGRID) [PMID 36736316]; LACC1 (IntAct) [PMID 27478939]; LTA (BioGRID) [PMID 18922873]; LTN1 (IntAct/BioGRID) [PMID 26496610]; MAPK1 (BioGRID) [PMID 36736316]; MAPK3 (BioGRID) [PMID 36736316]; MCM2 (BioGRID) [PMID 23598722, 33961781]; MIF (BioGRID) [PMID 35271311]; MPP1 (IntAct/BioGRID) [PMID 26496610]; MSH6 (BioGRID) [PMID 20029092]; MYC (BioGRID) [PMID 30415952, 36424410]; MYH7 (IntAct/BioGRID) [PMID 26496610]; NLE1 (BioGRID) [PMID 37689310]; NUP50 (BioGRID) [PMID 34079125]; NXF1 (BioGRID) [PMID 29395067].
CLSPN interacts with PARP1 (BioGRID) [PMID 34079125]; PCNA (BioGRID/HPRD) [PMID 17274954, 18451105]; PLK1 (BioGRID) [PMID 16885021, 16885022, 25659891]; PMS2 (BioGRID) [PMID 20029092]; POLE (BioGRID) [PMID 21478680]; POLR1G (BioGRID) [PMID 34079125]; PRIMPOL (IntAct/BioGRID) [PMID 24126761]; RAB5B (IntAct/BioGRID) [PMID 26496610]; RAD17 (BioGRID) [PMID 16885023, 21478680]; RAD9A (IntAct/BioGRID/HPRD) [PMID 12766152, 20424596, 22732499]; RPA1 (IntAct/BioGRID) [PMID 20679368, 24126761]; RPA2 (IntAct/BioGRID) [PMID 20679368, 24126761]; RPA3 (IntAct/BioGRID) [PMID 24126761]; SMG7 (BioGRID) [PMID 29395067]; SP110 (BioGRID) [PMID 31753913]; SRP14 (BioGRID) [PMID 35271311]; SRP9 (BioGRID) [PMID 35271311]; SRSF1 (IntAct) [PMID 19116412]; SSRP1 (BioGRID) [PMID 35271311]; TERF2IP (BioGRID) [PMID 34079125]; TIMELESS (BioGRID/HPRD) [PMID 18451105, 21478680, 21573113]; TIPIN (BioGRID) [PMID 20233725, 35048968]; TNNC2 (BioGRID) [PMID 33961781]; TRIM21 (BioGRID) [PMID 35048968]; USP20 (BioGRID) [PMID 25326330, 25355518].
CLSPN interacts with USP28 (BioGRID/HPRD) [PMID 16901786]; USP29 (BioGRID) [PMID 24632611]; USP7 (BioGRID) [PMID 19124652]; UTP4 (BioGRID) [PMID 34079125]; WDHD1 (BioGRID) [PMID 26082189]; WDR5 (BioGRID) [PMID 33472061]; XPC (BioGRID) [PMID 17196446]; XPO1 (BioGRID) [PMID 26673895]; ZRANB1 (BioGRID) [PMID 35944360].